Congenital Disorder of Glycosylation CDG-IId
Mus musculus, PathWhiz, Enrichment Map gene sets

Identifier: PW000555
Note: members projected from human orthologs

Genes (10):
B4galt1 Cant1 Cmpk1 G6pc1 Galt Lalba Nme2 Slc2a1 Slc35a2 Ugp2
